# Human adenovirus 18 DNA polymerase (gene: E2B)

Organism: Homo sapiens
Source: Enrichr library Virus-Host PPI P-HIPSTer 2020
Set type: human proteins that interact, or are predicted to interact, with a virus or viral protein
Resource: http://phipster.org/

Genes (34):
SFN, YWHAG, VCAM1, YWHAH, SRC, MSN, BRCA1, YWHAZ, RAD23B, APP, FN1, ELAVL1, GSK3B, BAG3, PKM, VCP, STAT3, YWHAB, PFAS, HSP90AA1, SUMO1, TARS1, GRB2, TAP2, ATM,
STAT1, CDK2, EGFR, YWHAQ, CTNNB1, SUMO2, UBD, YWHAE, CSNK2A1
